# AHR (aryl hydrocarbon receptor) (part 3 of 6)

Organism: Homo sapiens
Source: GTRD 20.06
Method: at least one ChIP-seq meta-cluster of the factor in the promoter, -1000 to +100 bp from the transcription start site

Bound genes, continued:
ENSG00000250061, ENSG00000250103, ENSG00000250222, ENSG00000250244, ENSG00000250247, ENSG00000250256, ENSG00000250299, ENSG00000250330, ENSG00000250362, ENSG00000250519, ENSG00000250522, ENSG00000250568, ENSG00000250599, ENSG00000250613, ENSG00000250666, ENSG00000250705, ENSG00000250740, ENSG00000250913, ENSG00000250914, ENSG00000250938, ENSG00000251003, ENSG00000251079, ENSG00000251111, ENSG00000251131, ENSG00000251151,
ENSG00000251234, ENSG00000251254, ENSG00000251298, ENSG00000251357, ENSG00000251396, ENSG00000251445, ENSG00000251461, ENSG00000251516, ENSG00000251535, ENSG00000251537, ENSG00000251550, ENSG00000251569, ENSG00000251583, ENSG00000251638, ENSG00000251670, ENSG00000251675, ENSG00000251844, ENSG00000252139, ENSG00000252211, ENSG00000252425, ENSG00000252787, ENSG00000253102, ENSG00000253125, ENSG00000253180, ENSG00000253196,
ENSG00000253227, ENSG00000253320, ENSG00000253330, ENSG00000253364, ENSG00000253379, ENSG00000253383, ENSG00000253395, ENSG00000253415, ENSG00000253422, ENSG00000253434, ENSG00000253438, ENSG00000253455, ENSG00000253477, ENSG00000253549, ENSG00000253552, ENSG00000253553, ENSG00000253568, ENSG00000253582, ENSG00000253603, ENSG00000253618, ENSG00000253633, ENSG00000253669, ENSG00000253676, ENSG00000253677, ENSG00000253695,
ENSG00000253702, ENSG00000253720, ENSG00000253819, ENSG00000253834, ENSG00000253852, ENSG00000253865, ENSG00000253882, ENSG00000253912, ENSG00000253917, ENSG00000253919, ENSG00000253923, ENSG00000253959, ENSG00000253966, ENSG00000253981, ENSG00000253991, ENSG00000254010, ENSG00000254013, ENSG00000254027, ENSG00000254045, ENSG00000254063, ENSG00000254140, ENSG00000254181, ENSG00000254215, ENSG00000254275, ENSG00000254279,
ENSG00000254286, ENSG00000254294, ENSG00000254333, ENSG00000254363, ENSG00000254367, ENSG00000254483, ENSG00000254610, ENSG00000254635, ENSG00000254692, ENSG00000254713, ENSG00000254732, ENSG00000254755, ENSG00000254779, ENSG00000254791, ENSG00000254854, ENSG00000254860, ENSG00000254892, ENSG00000254929, ENSG00000254979, ENSG00000254985, ENSG00000255054, ENSG00000255073, ENSG00000255104, ENSG00000255121, ENSG00000255139,
ENSG00000255159, ENSG00000255198, ENSG00000255234, ENSG00000255236, ENSG00000255254, ENSG00000255292, ENSG00000255339, ENSG00000255369, ENSG00000255427, ENSG00000255432, ENSG00000255439, ENSG00000255507, ENSG00000255508, ENSG00000255513, ENSG00000255517, ENSG00000255568, ENSG00000255606, ENSG00000255663, ENSG00000255727, ENSG00000255790, ENSG00000255835, ENSG00000255872, ENSG00000255921, ENSG00000255966, ENSG00000255968,
ENSG00000255992, ENSG00000256007, ENSG00000256028, ENSG00000256030, ENSG00000256035, ENSG00000256044, ENSG00000256073, ENSG00000256100, ENSG00000256128, ENSG00000256155, ENSG00000256164, ENSG00000256176, ENSG00000256206, ENSG00000256221, ENSG00000256276, ENSG00000256371, ENSG00000256372, ENSG00000256377, ENSG00000256407, ENSG00000256465, ENSG00000256500, ENSG00000256514, ENSG00000256566, ENSG00000256591, ENSG00000256632,
ENSG00000256637, ENSG00000256646, ENSG00000256672, ENSG00000256678, ENSG00000256725, ENSG00000256742, ENSG00000256756, ENSG00000256817, ENSG00000256825, ENSG00000256826, ENSG00000256861, ENSG00000256904, ENSG00000256950, ENSG00000256966, ENSG00000256969, ENSG00000256987, ENSG00000257052, ENSG00000257135, ENSG00000257146, ENSG00000257155, ENSG00000257191, ENSG00000257221, ENSG00000257237, ENSG00000257252, ENSG00000257254,
ENSG00000257303, ENSG00000257327, ENSG00000257355, ENSG00000257379, ENSG00000257433, ENSG00000257488, ENSG00000257489, ENSG00000257512, ENSG00000257580, ENSG00000257599, ENSG00000257668, ENSG00000257718, ENSG00000257720, ENSG00000257767, ENSG00000257800, ENSG00000257808, ENSG00000257818, ENSG00000257830, ENSG00000257839, ENSG00000257878, ENSG00000257900, ENSG00000257921, ENSG00000257954, ENSG00000258017, ENSG00000258018,
ENSG00000258038, ENSG00000258072, ENSG00000258077, ENSG00000258101, ENSG00000258104, ENSG00000258114, ENSG00000258175, ENSG00000258184, ENSG00000258186, ENSG00000258215, ENSG00000258244, ENSG00000258253, ENSG00000258290, ENSG00000258311, ENSG00000258325, ENSG00000258352, ENSG00000258384, ENSG00000258402, ENSG00000258404, ENSG00000258446, ENSG00000258457, ENSG00000258465, ENSG00000258469, ENSG00000258474, ENSG00000258500,
ENSG00000258537, ENSG00000258539, ENSG00000258568, ENSG00000258571, ENSG00000258611, ENSG00000258633, ENSG00000258653, ENSG00000258656, ENSG00000258658, ENSG00000258665, ENSG00000258674, ENSG00000258677, ENSG00000258689, ENSG00000258691, ENSG00000258704, ENSG00000258711, ENSG00000258728, ENSG00000258748, ENSG00000258754, ENSG00000258777, ENSG00000258790, ENSG00000258829, ENSG00000258886, ENSG00000258887, ENSG00000258924,
ENSG00000258948, ENSG00000258957, ENSG00000258959, ENSG00000258960, ENSG00000258982, ENSG00000258999, ENSG00000259003, ENSG00000259023, ENSG00000259053, ENSG00000259054, ENSG00000259059, ENSG00000259060, ENSG00000259066, ENSG00000259068, ENSG00000259088, ENSG00000259109, ENSG00000259115, ENSG00000259130, ENSG00000259132, ENSG00000259155, ENSG00000259162, ENSG00000259164, ENSG00000259215, ENSG00000259235, ENSG00000259270,
ENSG00000259275, ENSG00000259280, ENSG00000259288, ENSG00000259301, ENSG00000259316, ENSG00000259319, ENSG00000259322, ENSG00000259338, ENSG00000259347, ENSG00000259349, ENSG00000259354, ENSG00000259363, ENSG00000259372, ENSG00000259380, ENSG00000259381, ENSG00000259404, ENSG00000259409, ENSG00000259424, ENSG00000259425, ENSG00000259441, ENSG00000259459, ENSG00000259467, ENSG00000259474, ENSG00000259522, ENSG00000259562,
ENSG00000259577, ENSG00000259579, ENSG00000259580, ENSG00000259595, ENSG00000259635, ENSG00000259637, ENSG00000259641, ENSG00000259669, ENSG00000259675, ENSG00000259678, ENSG00000259687, ENSG00000259702, ENSG00000259712, ENSG00000259784, ENSG00000259788, ENSG00000259843, ENSG00000259867, ENSG00000259900, ENSG00000259943, ENSG00000259984, ENSG00000260018, ENSG00000260031, ENSG00000260033, ENSG00000260057, ENSG00000260081,
ENSG00000260101, ENSG00000260104, ENSG00000260123, ENSG00000260156, ENSG00000260173, ENSG00000260213, ENSG00000260219, ENSG00000260233, ENSG00000260239, ENSG00000260285, ENSG00000260342, ENSG00000260350, ENSG00000260395, ENSG00000260404, ENSG00000260411, ENSG00000260430, ENSG00000260443, ENSG00000260475, ENSG00000260479, ENSG00000260493, ENSG00000260498, ENSG00000260519, ENSG00000260526, ENSG00000260537, ENSG00000260565,
ENSG00000260571, ENSG00000260572, ENSG00000260624, ENSG00000260657, ENSG00000260664, ENSG00000260669, ENSG00000260678, ENSG00000260714, ENSG00000260729, ENSG00000260735, ENSG00000260742, ENSG00000260778, ENSG00000260803, ENSG00000260828, ENSG00000260837, ENSG00000260848, ENSG00000260851, ENSG00000260860, ENSG00000260874, ENSG00000260899, ENSG00000260908, ENSG00000260910, ENSG00000260927, ENSG00000260992, ENSG00000261002,
ENSG00000261029, ENSG00000261067, ENSG00000261071, ENSG00000261094, ENSG00000261202, ENSG00000261215, ENSG00000261220, ENSG00000261227, ENSG00000261242, ENSG00000261348, ENSG00000261349, ENSG00000261416, ENSG00000261420, ENSG00000261423, ENSG00000261431, ENSG00000261437, ENSG00000261439, ENSG00000261442, ENSG00000261457, ENSG00000261459, ENSG00000261471, ENSG00000261485, ENSG00000261487, ENSG00000261514, ENSG00000261553,
ENSG00000261575, ENSG00000261588, ENSG00000261595, ENSG00000261717, ENSG00000261759, ENSG00000261832, ENSG00000261884, ENSG00000261886, ENSG00000262001, ENSG00000262094, ENSG00000262097, ENSG00000262099, ENSG00000262294, ENSG00000262304, ENSG00000262408, ENSG00000262420, ENSG00000262470, ENSG00000262481, ENSG00000262583, ENSG00000262587, ENSG00000262633, ENSG00000262636, ENSG00000262660, ENSG00000262703, ENSG00000262728,
ENSG00000262810, ENSG00000262879, ENSG00000262962, ENSG00000262990, ENSG00000263020, ENSG00000263063, ENSG00000263096, ENSG00000263212, ENSG00000263293, ENSG00000263300, ENSG00000263307, ENSG00000263369, ENSG00000263370, ENSG00000263585, ENSG00000263627, ENSG00000263748, ENSG00000263809, ENSG00000263884, ENSG00000263934, ENSG00000264057, ENSG00000264093, ENSG00000264148, ENSG00000264187, ENSG00000264289, ENSG00000264404,
ENSG00000264488, ENSG00000264538, ENSG00000264545, ENSG00000264668, ENSG00000264772, ENSG00000264860, ENSG00000264920, ENSG00000265008, ENSG00000265028, ENSG00000265118, ENSG00000265179, ENSG00000265257, ENSG00000265342, ENSG00000265451, ENSG00000265469, ENSG00000265758, ENSG00000265818, ENSG00000265888, ENSG00000265934, ENSG00000266013, ENSG00000266155, ENSG00000266190, ENSG00000266256, ENSG00000266302, ENSG00000266304,
ENSG00000266527, ENSG00000266561, ENSG00000266575, ENSG00000266794, ENSG00000266904, ENSG00000266929, ENSG00000266969, ENSG00000267001, ENSG00000267002, ENSG00000267036, ENSG00000267120, ENSG00000267121, ENSG00000267135, ENSG00000267140, ENSG00000267173, ENSG00000267174, ENSG00000267179, ENSG00000267188, ENSG00000267228, ENSG00000267265, ENSG00000267268, ENSG00000267278, ENSG00000267280, ENSG00000267282, ENSG00000267299,
ENSG00000267314, ENSG00000267321, ENSG00000267322, ENSG00000267332, ENSG00000267333, ENSG00000267334, ENSG00000267340, ENSG00000267395, ENSG00000267396, ENSG00000267416, ENSG00000267417, ENSG00000267422, ENSG00000267432, ENSG00000267446, ENSG00000267472, ENSG00000267519, ENSG00000267530, ENSG00000267561, ENSG00000267581, ENSG00000267598, ENSG00000267653, ENSG00000267656, ENSG00000267658, ENSG00000267676, ENSG00000267740,
ENSG00000267750, ENSG00000267751, ENSG00000267794, ENSG00000267827, ENSG00000267852, ENSG00000267858, ENSG00000267905, ENSG00000267986, ENSG00000268061, ENSG00000268107, ENSG00000268133, ENSG00000268173, ENSG00000268186, ENSG00000268230, ENSG00000268267, ENSG00000268295, ENSG00000268336, ENSG00000268379, ENSG00000268400, ENSG00000268510, ENSG00000268560, ENSG00000268564, ENSG00000268575, ENSG00000268643, ENSG00000268744,
ENSG00000268750, ENSG00000268790, ENSG00000268847, ENSG00000268858, ENSG00000268869, ENSG00000268870, ENSG00000268889, ENSG00000269014, ENSG00000269026, ENSG00000269038, ENSG00000269054, ENSG00000269095, ENSG00000269107, ENSG00000269110, ENSG00000269145, ENSG00000269181, ENSG00000269242, ENSG00000269243, ENSG00000269303, ENSG00000269307, ENSG00000269473, ENSG00000269533, ENSG00000269547, ENSG00000269549, ENSG00000269590,
ENSG00000269646, ENSG00000269755, ENSG00000269811, ENSG00000269859, ENSG00000269921, ENSG00000269961, ENSG00000269966, ENSG00000270024, ENSG00000270099, ENSG00000270136, ENSG00000270149, ENSG00000270177, ENSG00000270249, ENSG00000270252, ENSG00000270255, ENSG00000270269, ENSG00000270299, ENSG00000270316, ENSG00000270324, ENSG00000270342, ENSG00000270435, ENSG00000270549, ENSG00000270562, ENSG00000270604, ENSG00000270652,
ENSG00000270673, ENSG00000270679, ENSG00000270682, ENSG00000270699, ENSG00000270708, ENSG00000270761, ENSG00000270775, ENSG00000270861, ENSG00000270876, ENSG00000270917, ENSG00000270960, ENSG00000270976, ENSG00000270982, ENSG00000271002, ENSG00000271040, ENSG00000271064, ENSG00000271086, ENSG00000271099, ENSG00000271119, ENSG00000271200, ENSG00000271253, ENSG00000271335, ENSG00000271361, ENSG00000271380, ENSG00000271443,
ENSG00000271482, ENSG00000271499, ENSG00000271500, ENSG00000271526, ENSG00000271538, ENSG00000271581, ENSG00000271609, ENSG00000271714, ENSG00000271741, ENSG00000271749, ENSG00000271784, ENSG00000271853, ENSG00000271857, ENSG00000271888, ENSG00000271918, ENSG00000271938, ENSG00000271991, ENSG00000272057, ENSG00000272081, ENSG00000272086, ENSG00000272104, ENSG00000272146, ENSG00000272162, ENSG00000272172, ENSG00000272195,
ENSG00000272250, ENSG00000272259, ENSG00000272273, ENSG00000272277, ENSG00000272282, ENSG00000272346, ENSG00000272407, ENSG00000272410, ENSG00000272438, ENSG00000272459, ENSG00000272502, ENSG00000272523, ENSG00000272524, ENSG00000272525, ENSG00000272556, ENSG00000272562, ENSG00000272617, ENSG00000272645, ENSG00000272662, ENSG00000272663, ENSG00000272677, ENSG00000272679, ENSG00000272693, ENSG00000272721, ENSG00000272734,
ENSG00000272741, ENSG00000272752, ENSG00000272762, ENSG00000272772, ENSG00000272822, ENSG00000272865, ENSG00000272869, ENSG00000272888, ENSG00000272894, ENSG00000272896, ENSG00000272916, ENSG00000272921, ENSG00000272931, ENSG00000272967, ENSG00000272980, ENSG00000272989, ENSG00000272994, ENSG00000273004, ENSG00000273015, ENSG00000273025, ENSG00000273049, ENSG00000273062, ENSG00000273066, ENSG00000273084, ENSG00000273106,
ENSG00000273154, ENSG00000273155, ENSG00000273184, ENSG00000273189, ENSG00000273217, ENSG00000273249, ENSG00000273269, ENSG00000273270, ENSG00000273297, ENSG00000273299, ENSG00000273340, ENSG00000273345, ENSG00000273432, ENSG00000273571, ENSG00000273596, ENSG00000273654, ENSG00000273674, ENSG00000273734, ENSG00000273784, ENSG00000273998, ENSG00000274051, ENSG00000274075, ENSG00000274086, ENSG00000274259, ENSG00000274272,
ENSG00000274293, ENSG00000274322, ENSG00000274397, ENSG00000274430, ENSG00000274491, ENSG00000274500, ENSG00000274605, ENSG00000274732, ENSG00000274760, ENSG00000274817, ENSG00000274874, ENSG00000274915, ENSG00000274922, ENSG00000274934, ENSG00000274949, ENSG00000275017, ENSG00000275033, ENSG00000275069, ENSG00000275198, ENSG00000275294, ENSG00000275307, ENSG00000275386, ENSG00000275414, ENSG00000275559, ENSG00000275645,
ENSG00000275646, ENSG00000275674, ENSG00000275688, ENSG00000275944, ENSG00000275945, ENSG00000275981, ENSG00000275997, ENSG00000276019, ENSG00000276058, ENSG00000276087, ENSG00000276089, ENSG00000276116, ENSG00000276185, ENSG00000276229, ENSG00000276302, ENSG00000276418, ENSG00000276427, ENSG00000276428, ENSG00000276496, ENSG00000276528, ENSG00000276538, ENSG00000276576, ENSG00000276627, ENSG00000276784, ENSG00000276805,
ENSG00000276958, ENSG00000276965, ENSG00000276991, ENSG00000277013, ENSG00000277035, ENSG00000277072, ENSG00000277103, ENSG00000277108, ENSG00000277112, ENSG00000277129, ENSG00000277142, ENSG00000277269, ENSG00000277427, ENSG00000277496, ENSG00000277502, ENSG00000277524, ENSG00000277583, ENSG00000277599, ENSG00000277602, ENSG00000277782, ENSG00000277809, ENSG00000277922, ENSG00000278004, ENSG00000278013, ENSG00000278050,
ENSG00000278144, ENSG00000278200, ENSG00000278234, ENSG00000278334, ENSG00000278400, ENSG00000278587, ENSG00000278773, ENSG00000278863, ENSG00000278868, ENSG00000278901, ENSG00000278922, ENSG00000278952, ENSG00000278953, ENSG00000278954, ENSG00000278966, ENSG00000278972, ENSG00000278982, ENSG00000278986, ENSG00000278999, ENSG00000279005, ENSG00000279014, ENSG00000279025, ENSG00000279029, ENSG00000279040, ENSG00000279044,
ENSG00000279063, ENSG00000279086, ENSG00000279113, ENSG00000279121, ENSG00000279140, ENSG00000279152, ENSG00000279161, ENSG00000279164, ENSG00000279189, ENSG00000279190, ENSG00000279205, ENSG00000279212, ENSG00000279255, ENSG00000279257, ENSG00000279259, ENSG00000279264, ENSG00000279283, ENSG00000279286, ENSG00000279294, ENSG00000279302, ENSG00000279306, ENSG00000279329, ENSG00000279347, ENSG00000279362, ENSG00000279366,
ENSG00000279378, ENSG00000279407, ENSG00000279412, ENSG00000279430, ENSG00000279446, ENSG00000279450, ENSG00000279491, ENSG00000279504, ENSG00000279546, ENSG00000279584, ENSG00000279601, ENSG00000279605, ENSG00000279610, ENSG00000279613, ENSG00000279616, ENSG00000279628, ENSG00000279631, ENSG00000279641, ENSG00000279649, ENSG00000279672, ENSG00000279673, ENSG00000279677, ENSG00000279681, ENSG00000279689, ENSG00000279691,
ENSG00000279705, ENSG00000279708, ENSG00000279713, ENSG00000279742, ENSG00000279753, ENSG00000279764, ENSG00000279771, ENSG00000279796, ENSG00000279799, ENSG00000279840, ENSG00000279859, ENSG00000279865, ENSG00000279877, ENSG00000279879, ENSG00000279884, ENSG00000279886, ENSG00000279901, ENSG00000279939, ENSG00000279971, ENSG00000279993, ENSG00000279995, ENSG00000280003, ENSG00000280009, ENSG00000280015, ENSG00000280022,
ENSG00000280032, ENSG00000280041, ENSG00000280046, ENSG00000280050, ENSG00000280073, ENSG00000280097, ENSG00000280104, ENSG00000280129, ENSG00000280139, ENSG00000280149, ENSG00000280151, ENSG00000280152, ENSG00000280153, ENSG00000280161, ENSG00000280186, ENSG00000280187, ENSG00000280194, ENSG00000280217, ENSG00000280232, ENSG00000280233, ENSG00000280247, ENSG00000280277, ENSG00000280298, ENSG00000280299, ENSG00000280311,
ENSG00000280326, ENSG00000280331, ENSG00000280362, ENSG00000280365, ENSG00000280403, ENSG00000280406, ENSG00000280426, ENSG00000280440, ENSG00000280453, ENSG00000280571, ENSG00000280607, ENSG00000280671, ENSG00000280734, ENSG00000280778, ENSG00000280893, ENSG00000280904, ENSG00000280916, ENSG00000280987, ENSG00000281010, ENSG00000281039, ENSG00000281126, ENSG00000281267, ENSG00000281311, ENSG00000281348, ENSG00000281501,
ENSG00000281641, ENSG00000281656, ENSG00000281676, ENSG00000281769, ENSG00000281808, ENSG00000281855, ENSG00000282199, ENSG00000282278, ENSG00000282502, ENSG00000282527, ENSG00000282682, ENSG00000282827, ENSG00000282836, ENSG00000282870, ENSG00000282889, ENSG00000282940, ENSG00000282988, ENSG00000282995, ENSG00000282996, ENSG00000283000, ENSG00000283023, ENSG00000283064, ENSG00000283138, ENSG00000283142, ENSG00000283143,
ENSG00000283151, ENSG00000283189, ENSG00000283201, ENSG00000283224, ENSG00000283234, ENSG00000283253, ENSG00000283269, ENSG00000283299, ENSG00000283332, ENSG00000283338, ENSG00000283352, ENSG00000283393, ENSG00000283411, ENSG00000283430, ENSG00000283451, ENSG00000283460, ENSG00000283515, ENSG00000283528, ENSG00000283549, ENSG00000283563, ENSG00000283580, ENSG00000283590, ENSG00000283619, ENSG00000283627, ENSG00000283635,
ENSG00000283686, ENTPD1, ENTPD1-AS1, ENTPD2, ENTPD5, ENTPD6, ENTPD7, ENTPD8, ENTR1, ENTREP1, ENTREP3, ENY2, EOGT, EOLA1, EOLA1-DT, EOLA2, EOLA2-DT, EP300, EP300-AS1, EP400, EP400P1, EPB41, EPB41L1, EPB41L2, EPB41L4A,
EPB41L4A-AS3, EPB41L4B, EPB41L5, EPC1, EPC1-AS1, EPC2, EPCAM, EPCIP-AS1, EPG5, EPGN, EPHA1, EPHA2, EPHA3, EPHA4, EPHA5, EPHA5-AS1, EPHA6, EPHB1, EPHB3, EPHB4, EPHB6, EPHX1, EPHX2, EPHX4, EPM2A,
EPM2A-DT, EPM2AIP1, EPN1, EPN2, EPN3, EPO, EPOR, EPPK1, EPRS1, EPS15, EPS15L1, EPS8, EPS8L1, EPS8L2, EPYC, ERAL1, ERAP1, ERAP2, ERBB2, ERBB3, ERBIN, ERC1, ERC2, ERCC1, ERCC2,
ERCC3, ERCC4, ERCC5, ERCC6, ERCC6L2, ERCC6L2-AS1, ERCC8, EREG, ERF, ERG28, ERGIC1, ERGIC2, ERGIC3, ERH, ERI1, ERI2, ERI3, ERICH1, ERICH6, ERICH6-AS1, ERLEC1, ERLIN1, ERLIN2, ERLN, ERLNC1,
ERMAP, ERMARD, ERMN, ERN1, ERN2, ERO1A, ERO1B, ERP27, ERP29, ERP44, ERV3-1, ERVFRD-1, ERVK3-1, ESCO1, ESCO2, ESF1, ESPL1, ESPN, ESR1, ESR2, ESRG, ESRP1, ESRP2, ESRRB, ESRRG,
ESS2, ESYT1, ESYT2, ESYT3, ETAA1, ETF1, ETFA, ETFB, ETFBKMT, ETFDH, ETFRF1, ETHE1, ETNK1, ETNK1-DT, ETNK2, ETNPPL, ETS2, ETV1, ETV2, ETV4, ETV5, EVI5, EVI5L, EVL, EVPL,
EVPLL, EWSR1, EXD1, EXD2, EXD3, EXO1, EXO5, EXOC1, EXOC2, EXOC4, EXOC5, EXOC6, EXOC6B, EXOC7, EXOG, EXOSC1, EXOSC10, EXOSC2, EXOSC3, EXOSC5, EXOSC6, EXOSC7, EXOSC8, EXOSC9, EXPH5,
EXT1, EXT2, EXTL1, EXTL2, EXTL3, EXTL3-AS1, EYA1, EYA2, EYS, EZH2, EZR, F11R, F12, F13A1, F2R, F2RL1, F2RL3, F7, F8, FA2H, FAABTP, FAAH, FAAH2, FAAP100, FAAP20,
FAAP24, FABP5, FABP5P3, FADS1, FADS2, FADS3, FAF1, FAF2, FAH, FAHD1, FAHD2A, FAIM, FAIM2, FALEC, FAM107B, FAM110A, FAM110B, FAM110C, FAM111A, FAM111A-DT, FAM111B, FAM114A2, FAM117A, FAM117B, FAM120A,
FAM120AOS, FAM120B, FAM120C, FAM124A, FAM131A, FAM131B-AS2, FAM131C, FAM133B, FAM133GP, FAM135A, FAM135B, FAM13A, FAM13B, FAM149B1, FAM151B, FAM151B-DT, FAM153CP, FAM156A, FAM157A, FAM161A, FAM161B, FAM162A, FAM167A, FAM168A, FAM169A,
FAM169BP, FAM171A1, FAM171B, FAM174A, FAM174A-DT, FAM174B, FAM174C, FAM178B, FAM184A, FAM185A, FAM186A, FAM187A, FAM193A, FAM193B, FAM194C, FAM199X, FAM204A, FAM20B, FAM215A, FAM216A, FAM217B, FAM218A, FAM219A, FAM219B, FAM21EP,
FAM220A, FAM221A, FAM221B, FAM222A, FAM222B, FAM227A, FAM227B, FAM228B, FAM229B, FAM234B, FAM241A, FAM241B, FAM24B, FAM25A, FAM30A, FAM32A, FAM3A, FAM3B, FAM3C, FAM43A, FAM47E-STBD1, FAM50B, FAM53A, FAM53B, FAM76A,
FAM78B, FAM81A, FAM86B3P, FAM86C1P, FAM86C2P, FAM86EP, FAM86FP, FAM86GP, FAM86HP, FAM86JP, FAM87A, FAM89A, FAM89B, FAM8A1, FAM91A1, FAM9B, FAN1, FANCA, FANCB, FANCD2, FANCE, FANCG, FANCI, FANCL, FANCM,
FANK1, FAR1, FAR2P3, FARP1, FARP2, FARS2, FARSA, FARSB, FAS, FASN, FASTK, FASTKD1, FASTKD2, FASTKD3, FASTKD4, FASTKD5, FAU, FAUP4, FAXDC2, FBF1, FBH1, FBL, FBLIM1, FBLL1, FBLN1,
FBLN7, FBP1, FBRS, FBXL12, FBXL13, FBXL14, FBXL16, FBXL17, FBXL18, FBXL19, FBXL19-AS1, FBXL2, FBXL20, FBXL3, FBXL5, FBXL6, FBXL8, FBXL9P, FBXO11, FBXO15, FBXO16, FBXO17, FBXO2, FBXO21, FBXO22,
FBXO24, FBXO25, FBXO27, FBXO28, FBXO3, FBXO30, FBXO31, FBXO32, FBXO33, FBXO34, FBXO34-AS1, FBXO36, FBXO38, FBXO39, FBXO4, FBXO43, FBXO44, FBXO45, FBXO48, FBXO5, FBXO8, FBXO9, FBXW11, FBXW2, FBXW5,
FBXW7, FBXW8, FBXW9, FCAMR, FCF1, FCGRT, FCHO1, FCHO2, FCHSD1, FCHSD2, FCSK, FDFT1, FDPS, FDX2, FDXR, FECH, FEM1A, FEM1B, FEM1C, FER, FER1L4, FER1L6-AS1, FERMT2, FERRY3, FETUB,
FEZ2, FEZF2, FFAR2, FGA, FGD3, FGD4, FGD5-AS1, FGD6, FGF11, FGF12, FGF13, FGF13-AS1, FGF14-AS2, FGF14-IT1, FGF22, FGF9, FGFBP2, FGFBP3-AS1, FGFR1, FGFR1OP2, FGFR4, FGFRL1, FGR, FH, FHDC1,
FHIP1A, FHIP1A-DT, FHIP1B, FHIP2A, FHIT, FHL1, FHL1P1, FHL2, FHL3, FHOD1, FHOD3, FIBCD1, FIBP, FICD, FIG4, FIGN, FIGNL1, FILIP1L, FIP1L1, FIRRE, FIRRM, FIS1, FITM1, FITM2, FIZ1,
FKBP14, FKBP15, FKBP1A, FKBP2, FKBP3, FKBP4, FKBP5, FKBP7, FKBP8, FKBP9, FKBPL, FKTN, FKTN-AS1, FLACC1, FLAD1, FLCN, FLG-AS1, FLII, FLJ12825, FLJ13224, FLJ30679, FLJ33534, FLJ38576, FLJ46284, FLNA,
FLNC-AS1, FLOT1, FLOT2, FLRT3, FLT3LG, FLVCR1, FLVCR1-DT, FLVCR2, FLYWCH1, FLYWCH2, FMC1, FMC1-LUC7L2, FMN1, FMNL1, FMNL1-AS1, FMNL2, FMNL3, FMO1, FMO4, FMO5, FMO9P, FMR1, FN1, FN3K, FN3KRP,
FNBP1, FNBP4, FNDC1, FNDC11, FNDC3A, FNDC3B, FNDC5, FNIP1, FNIP2, FNTA, FNTB, FO704657.1, FOCAD-AS1, FOLR1, FOS, FOSB, FOSL1, FOSL2, FOSL2-AS1, FOXA1, FOXA3, FOXD1, FOXD3, FOXD3-AS1, FOXF2,
FOXG1, FOXJ1, FOXJ2, FOXJ3, FOXK1, FOXK2, FOXM1, FOXN2, FOXN3, FOXN3-AS1, FOXN4, FOXO3, FOXO4, FOXP1, FOXP2, FOXP3, FOXP4, FOXP4-AS1, FOXQ1, FOXRED1, FOXRED2, FP325332.1, FPGS, FPGT, FPGT-TNNI3K,
FPR1, FRA10AC1, FRAT1, FRAT2, FREM1, FREM2, FREM3, FREY1, FRG1BP, FRG1CP, FRG1HP, FRG1JP, FRMD4A, FRMD4B, FRMD5, FRMD6, FRMD6-AS1, FRMD8, FRRS1, FRS2, FRS3, FRY, FRYL, FRZB, FSAF1,
FSCN1, FSD1, FSD1L, FSD2, FSIP1, FSIP2, FSTL3, FSTL5, FTCDNL1, FTH1, FTL, FTLP9, FTO, FTSJ1, FTSJ3, FTX, FUBP1, FUBP3, FUCA2, FUNDC1, FUNDC2, FUOM, FURIN, FUS, FUT5,
FUT8, FUT9, FUZ, FXN, FXR1, FXR2, FXYD3, FXYD5, FXYD6, FXYD6-AS1, FXYD7, FYN, FYRD1, FYTTD1, FZD1, FZD6, FZD7, FZD8, FZD9, FZR1, G2E3, G3BP1, G6PC3, GAA, GAB1,
GABARAP, GABARAPL1, GABARAPL2, GABBR1, GABBR2, GABPA, GABPB1, GABPB2, GABRA6, GABRB2, GABRB3, GABRE, GABRG3, GACAT1, GACAT3, GAD1, GADD45A, GADD45B, GADD45GIP1, GADL1, GAL, GALC, GALE, GALK1, GALK2,
GALM, GALNS, GALNT1, GALNT10, GALNT12, GALNT15, GALNT16, GALNT18, GALNT2, GALNT3, GALNT6, GALNT9, GALNTL5, GALNTL6, GALT, GAN, GANAB, GANC, GAPDH, GAPDHP22, GAPDHP34, GAPVD1, GAR1, GAR1-DT, GARIN5A,
GARNL3, GARRE1, GARS1, GART, GAS1RR, GAS2, GAS2L3, GAS5, GAS7, GASK1B, GASK1B-AS1, GATA2, GATA3, GATA6, GATA6-AS1, GATAD1, GATAD2A, GATAD2B, GATB, GATC, GATD3, GATM, GBA1, GBA1LP, GBF1,
GBX1, GBX2-AS1, GCA, GCAT, GCAWKR, GCC1, GCC2, GCC2-AS1, GCDH, GCFC2, GCHFR, GCK, GCLC, GCLM, GCN1, GCNT1, GCNT2, GCOM1, GCSH, GDAP1, GDE1, GDF15, GDF5, GDF6, GDF9,
GDI2, GDNF, GDPD1, GDPD3, GDPD5, GDPGP1, GEM, GEMIN2, GEMIN4, GEMIN5, GEMIN6, GEMIN7, GEMIN8, GET1, GET3, GET4, GFAP, GFER, GFI1, GFI1B, GFM1, GFM2, GFOD1, GFOD2, GFOD3P,
GFPT1, GFPT2, GFRA1, GFUS, GGA1, GGA2, GGA3, GGACT, GGCT, GGCTP1, GGCX, GGH, GGN, GGPS1, GGT1, GGT7, GGTA1, GGTLC4P, GH1, GH2, GHDC, GHITM, GHR, GHRHR, GHSR,
GID4, GID8, GIGYF1, GIGYF2, GIHCG, GIMAP5, GIN1, GINM1, GINS1, GINS2, GINS3, GINS4, GIPC1, GIPC2, GIPR, GIRGL, GIT1, GIT2, GJA3, GJB1, GJB3, GJD3, GK, GKAP1, GLA,
GLB1, GLB1L, GLB1L2, GLB1L3, GLCCI1, GLCE, GLDC, GLDN, GLE1, GLG1, GLI1, GLI3, GLI4, GLIPR1L1, GLIPR1L2, GLIS2-AS1, GLIS3, GLMP, GLO1, GLOD4, GLOD5, GLP2R, GLRA1, GLRB, GLRX,
GLRX2, GLRX3, GLRX5, GLRX5P3, GLS, GLS2, GLT8D1, GLT8D2, GLTC1, GLTP, GLUD1, GLUD1P3, GLUL, GLYATL1-AS1, GLYCTK, GLYR1, GM2A, GMCL1, GMDS, GMDS-DT, GMEB1, GMEB2, GMFB, GMFG, GMIP,
GMNC, GMNN, GMPPA, GMPPB, GMPR, GMPR2, GMPS, GNA11, GNA12, GNA13, GNA14, GNA14-AS1, GNA15-DT, GNAI1, GNAI2, GNAI3, GNAQ, GNAS, GNAS-AS1, GNB1, GNB1L, GNB2, GNB4, GNB5, GNE,
GNG10, GNG12, GNG13, GNG2, GNG3, GNG5, GNG5B, GNG7, GNGT2, GNL1, GNL2, GNL3, GNL3L, GNPAT, GNPDA2, GNPNAT1, GNPTAB, GNPTG, GNRHR2, GNS, GOLGA1, GOLGA2, GOLGA3, GOLGA4, GOLGA4-AS1,
GOLGA5, GOLGA6A, GOLGA7, GOLGA7B, GOLGA7B-DT, GOLGA8A, GOLGA8B, GOLGB1, GOLIM4, GOLM1, GOLM2, GOLPH3, GOLPH3L, GOLT1A, GOLT1B, GON4L, GON7, GOPC, GORAB, GORAB-AS1, GORASP1, GORASP2, GOSR1, GOSR2, GOT1,
GOT1-DT, GOT2P3, GOT2P6, GP2, GP9, GPALPP1, GPAM, GPANK1, GPAT3, GPAT4, GPATCH11, GPATCH2, GPATCH2L, GPATCH3, GPATCH4, GPATCH8, GPBP1, GPBP1L1, GPC1, GPC1-AS1, GPC2, GPC4, GPCPD1, GPD1L, GPD2,
GPER1, GPHN, GPHRA, GPHRB, GPI, GPM6A, GPN1, GPN2, GPN2-AS1, GPN3, GPNMB, GPR107, GPR108, GPR132, GPR135, GPR137, GPR137B, GPR137C, GPR146, GPR151, GPR155, GPR156, GPR157, GPR158, GPR160,
GPR161, GPR173, GPR176, GPR18, GPR180, GPR19, GPR25, GPR37, GPR37L1, GPR39, GPR55, GPR6, GPR68, GPR78, GPR87, GPR89P, GPRASP3, GPRC5A, GPRC5B, GPRC5C, GPRC5D-AS1, GPRIN2, GPS1, GPS2, GPS2P2,
GPSM2, GPSM3, GPT2, GPX2, GPX4, GPX5, GRAMD1A, GRAMD1B, GRAMD1C, GRAMD2A, GRAMD2B, GRB10, GRB14, GRB2, GRB7, GREB1, GREB1L, GRHL1, GRHL2, GRHL2-DT, GRHL3, GRHPR, GRIA2, GRIA3, GRID2IP,
GRIFIN, GRIK4, GRIK5, GRIN1, GRIN2A, GRIN2B, GRIN2D, GRINA, GRIPAP1, GRK2, GRK3, GRK3-AS1, GRK6, GRM1, GRM2, GRM4, GRM8, GRN, GRPEL1, GRPEL2, GRSF1, GRWD1, GSAP, GSDMA, GSE1,
GSE1-AS1, GSK3A, GSK3B, GSK3B-DT, GSKIP, GSN, GSPT1, GSS, GSTA4, GSTCD, GSTK1, GSTM2, GSTM3, GSTM3P1, GSTM4, GSTO1, GSTO2, GSTP1, GSTZ1, GTF2A1, GTF2A1-AS1, GTF2A2, GTF2B, GTF2E1, GTF2E2,
GTF2F2, GTF2H1, GTF2H3, GTF2H4, GTF2H5, GTF2I, GTF2IP12, GTF2IP15, GTF2IP3, GTF2IP4, GTF2IRD1, GTF2IRD1P1, GTF3A, GTF3C1, GTF3C2, GTF3C2-AS2, GTF3C3, GTF3C5, GTF3C6, GTPBP1, GTPBP2, GTPBP3, GTPBP4, GTPBP6, GTPBP8,
GTSE1, GTSE1-DT, GUCA2A, GUCD1, GUCY1B1, GUCY2D, GUF1, GUK1, GULP1, GUSB, GUSBP1, GUSBP11, GUSBP2, GUSBP5, GVQW3, GXYLT1, GYG1, GYS1, GZF1, H1-0, H1-10, H1-2, H1-4, H1-5, H1-9P,
H2AC10P, H2AC12, H2AC13, H2AC14, H2AC15, H2AC16, H2AC17, H2AC20, H2AC21, H2AC25, H2AC4, H2AC6, H2AC7, H2AC8, H2AJ, H2AX, H2AZ1, H2AZ2, H2AZ2-DT, H2BC10, H2BC11, H2BC12, H2BC13, H2BC14, H2BC15
